Gene set: PMC8802454-13046 2022 2252 MOESM4 ESM.xlsx-up T Vs C-Unnamed 1
Species: Homo sapiens
Database: Enrichr library Rummagene signatures
Study: PMC8802454
Set type: gene sets mined from supplementary tables of open-access papers
Resource: https://rummagene.com/

Labelled up (1205):
A1BG, A4GALT, AAK1, AARS1, AARSD1, ABCA3, ABCC1, ABCC3, ABCG1, ABHD8, ABL1, ABTB2, ACBD4, ACOT1, ACOT2, ACOX2, ACSS2, ACTR1B, ADAM15, ADAMTS15, ADAP1, ADCK2, ADGRB2, ADGRG1, ADGRL1,
ADM2, AGTRAP, AHCYL1, AHNAK2, AHR, AK1, AKAP8L, AKIRIN1, AKIRIN2, AKNA, AKR1B1, AKR1C1, AKR1C2, AKR1C3, AKR1C4, ALAS1, ALDH3A1, ALKBH5, AMFR, AMIGO1, AMMECR1L, ANKRD16, ANTKMT, AP3D1, AP3S2,
APBA3, AREG, ARFRP1, ARHGAP35, ARHGAP39, ARHGEF2, ARHGEF37, ARL4D, ARL8A, ARMC7, ARMH3, ARRDC2, ARRDC4, ARSA, ARVCF, ASAP3, ASCC2, ASNS, ASPHD2, ASPNAT, ASPSCR1, ASS1, ATF3, ATF4, ATG101,
ATG13, ATN1, ATP1A1, ATP6V0B, ATXN2L, ATXN7L3, AVPI1, AXIN1, B4GALNT4, B4GALT2, BAHCC1, BAIAP2L2, BAK1, BAMBI, BBC3, BBLN, BCAM, BCAR3, BCL2L1, BCL3, BCL6, BCL7A, BCR, BEX1, BEX2,
BLOC1S3, BLTP3A, BNIP1, BOD1, BOD1L2, BOP1, BORCS6, BORCS8-MEF2B, BRD4, BRI3, BRSK2, BTBD2, BTBD6, BTG1, BUD31, C1QL4, C1R, C2CD4C, C3, CA11, CABLES1, CACNA1H, CACNA2D2, CACNB1, CADM4,
CAMSAP1, CAMSAP3, CAPN15, CARMIL2, CARS1, CASKIN1, CASKIN2, CBARP, CBFA2T2, CBS, CBX4, CCDC174, CCDC71, CCDC85C, CCDC86, CCDC9, CCNA1, CCNB1IP1, CCNJL, CD177, CDC25B, CDC34, CDC42BPB, CDC42EP2, CDC42EP4,
CDCP1, CDH1, CDIP1, CDK9, CDKN1A, CDR2L, CDV3, CDYL, CEACAM19, CEBPA, CEBPB, CEBPD, CEBPG, CEP170B, CERS1, CFB, CHAC1, CHCHD4, CHCHD6, CHD5, CHMP6, CHPF, CIAPIN1, CIART, CIB1,
CIRBP, CLBA1, CLCN7, CLDN1, CLDN15, CLDN4, CLDN7, CLIP3, CNIH3, CNOT3, CNTNAP1, COA8, COASY, COL6A2, COMMD7, COMT, COX19, COXFA4L2, CPE, CPLANE2, CPSF4, CRAT, CREB3, CREBBP, CRTC2,
CRTC3, CRY2, CRYL1, CSF1, CSNK1D, CSRNP2, CTBP2, CTDSP1, CTDSP2, CTH, CTNNBIP1, CTSD, CTXN1, CUEDC1, CUEDC2, CXCL16, CYBA, CYC1, CYS1, CYSTM1, DAPK3, DBNDD1, DBP, DCAF10, DCUN1D2,
DDIT3, DDIT4, DDX19B, DEAF1, DEDD, DENND1A, DESI1, DEXI, DGKQ, DHRS2, DHRS3, DIRAS1, DLG4, DLGAP4, DLK2, DMGDH, DMWD, DNAAF3, DNAJB2, DNAL4, DNM2, DNMT3B, DOCK3, DOCK6, DOP1B,
DSCAML1, DTD1, DTNBP1, DTX1, DUSP4, DUSP5, DUSP6, DVL1, DVL1P1, DVL3, DYM, EBF4, ECE1, ECI1, EEF1A2, EEF2KMT, EEFSEC, EFNA1, EGFL7, EGLN2, EIF1, EIF2B2, EIF2B4, EIF3C, EIF3CL,
EIF3G, EIF4EBP1, EIF6, EIPR1, ELMOD3, ELP5, EMC9, EMD, ENDOG, ENKD1, ENO3, ENTPD6, ENTR1, EP300, EPAS1, EPHA10, EPHB4, EPHX1, EPS15L1, EREG, ERF, ERFE, ERGIC1, ERN1, ERRFI1,
ESPN, ETNK2, ETV4, ETV5, ETV6, EVA1B, EVI5L, EXOSC4, FADS3, FAM131C, FAM167A, FAM171A2, FAM193A, FAM241B, FAM53C, FAM86B1, FAM86B2, FASTK, FAT1, FBRS, FBXL14, FBXL19, FBXO2, FBXO44, FBXW4,
FBXW5, FDX2, FIBCD1, FKBP8, FLAD1, FLCN, FLYWCH1, FLYWCH2, FMNL1, FMNL3, FNDC4, FOXE1, FOXF2, FOXJ2, FOXK1, FOXK2, FOXO1, FOXP4, FOXQ1, FPGS, FRAS1, FRAT2, FTCD, FTL, FUOM,
FXR2, FYN, G0S2, GAA, GAB2, GAB4, GADD45A, GALE, GATA6, GATAD2B, GCC1, GCOM1, GDF15, GFER, GFPT1, GFPT2, GGA1, GIPC1, GIT1, GLI1, GLIS2, GLRX2, GNAZ, GOLT1A, GON4L,
GOT1, GPN2, GPR108, GPR153, GPRC5C, GPS2, GPSM1, GPT2, GPX4, GRAMD1A, GRB10, GRIN3B, GRINA, GRK2, GRTP1, GSE1, GSK3A, GTF2IRD1, GTPBP2, H1-0, H1-10, H1-4, H2AC25, H2AC4, H2AC8,
H4C1, H4C11, H4C12, H4C13, H4C14, H4C15, H4C16, H4C2, H4C3, H4C4, H4C5, H4C6, H4C8, H4C9, HAGHL, HAUS2, HAX1, HCN2, HDAC11, HDAC4, HDAC5, HDAC7, HEG1, HES6, HEY1,
HGS, HID1, HIP1R, HKDC1, HLA-DMB, HMBS, HMGA1, HMOX1, HOMER3, HOXB2, HOXB9, HR, HSBP1L1, HSCB, HSF1, HSPA9, HUWE1, HYOU1, IARS1, ICAM1, ICOSLG, IDNK, IER3, IER5L, IFRD1,
IFRD2, IGF2R, IGFBP4, IGFBP5, IKBKG, IL1A, IL20RB, IL4I1, ILKAP, ILRUN, IMPDH2, INAFM1, INHBE, INPP5B, INPPL1, IP6K1, IPO13, IPO4, IQSEC1, IRAK1, IRAK2, IRF2BP1, IRF2BP2, IRF2BPL, IRF5,
IRF7, ITGA3, ITGB3, ITPA, ITPKA, ITPKC, ITPR3, JDP2, JMY, JUND, KANSL3, KAZN, KCMF1, KCNG1, KCNJ11, KCNJ4, KCNK5, KCNQ1, KCTD15, KCTD17, KCTD5, KDM4A, KDM5B, KDM5C, KDM6B,
KIF13B, KIF1C, KIF21B, KIFC2, KIFC3, KISS1, KLC2, KLC3, KLC4, KLF10, KLF11, KLF13, KLF16, KLF4, KLHDC8B, KLHDC9, KMT2D, KNDC1, KRT10, KRT16, KRT86, LAMB2, LAMB3, LARP6, LBX2,
LCN2, LDAF1, LEMD1, LEMD2, LENG1, LENG9, LGALS3, LHPP, LONP1, LOX, LPXN, LRFN4, LRP10, LRRC47, LRRC56, LRRC73, LRRC75A, LSM10, LSR, LTO1, LURAP1L, LYRM4, LZTS2, MACROD1, MAD2L1BP,
MAD2L2, MAF1, MAFA, MAFB, MAFG, MAFK, MAP2K2, MAP2K5, MAP3K10, MAPK8IP1, MARCHF9, MARK3, MARK4, MBD1, MBD6, MCRIP2, MDK, MECR, MED10, MED12, MED19, MED22, MEF2B, MEF2D, METTL25B,
MFGE8, MFSD12, MGAT3, MGLL, MIB2, MICAL2, MICALL1, MID1IP1, MID2, MIDN, MIF4GD, MIIP, MKNK2, MKRN1, MKRN4P, MLLT6, MOB2, MOB3A, MOCOS, MOGS, MPG, MPST, MRC2, MRPL12, MRPL54,
MRPL58, MRPS18A, MRPS18B, MRPS2, MSC, MSI1, MSLN, MSRB2, MTA1, MTA2, MTHFD1L, MTHFD2, MTHFR, MTMR14, MTMR3, MTSS2, MUS81, MVB12A, MXD1, MXI1, MYG1, MYLIP, MYZAP, N4BP3, NAA10,
NAA30, NAB2, NABP2, NACC1, NAT14, NAT9, NCF2, NCKAP5L, NCOA6, NCOR2, NECTIN2, NELFA, NELFE, NEO1, NFE2L1, NFIL3, NFIX, NFKB2, NFKBIB, NFKBIE, NFKBIL1, NGEF, NGF, NGRN, NHERF1,
NHERF2, NHSL3, NKIRAS2, NME3, NOB1, NOC4L, NOMO1, NOMO2, NOMO3, NOP2, NOSIP, NOTCH2, NOXA1, NPAS1, NPC1, NPM3, NR1D1, NR1H2, NR6A1, NRARP, NSUN5, NSUN5P2, NTMT1, NUDT22, NUPR1,
NXPH4, NXT1, OAF, ODAD4, OLFM2, OPTN, ORAI1, OSCAR, OSGIN1, OTUD1, OTUD5, P2RX4, PACS1, PACS2, PACSIN3, PALM, PALM2AKAP2, PAM16, PANX2, PAOX, PARD3, PARP16, PARP6, PATZ1, PAXX,
PBX2, PCBP2, PCDH1, PCGF2, PCIF1, PCK2, PCSK1N, PDCD2, PDE9A, PDGFA, PDRG1, PER1, PER2, PER3, PEX5, PFDN2, PGAP6, PGLS, PGPEP1, PHACTR4, PHC2, PHF1, PHF21A, PHF23, PHGDH,
PHLDA1, PIGBOS1, PIH1D1, PIM3, PISD, PITX1, PKD1, PKIG, PKN1, PLA2G15, PLAAT3, PLCD3, PLCG2, PLD6, PLEKHA4, PLEKHF1, PLEKHG1, PLEKHH3, PLEKHM2, PLK3, PLXNB2, PNO1, PNRC1, POLD4, POLR1H,
POLR2M, POLR3C, POLR3D, POLR3H, POLRMT, POR, POU6F1, PPARG, PPL, PPM1J, PPP1R11, PPP1R12C, PPP1R13B, PPP1R15A, PPP1R18, PPP1R26, PPP1R37, PPP1R9B, PPP2R5B, PPP6R1, PRAG1, PRDX5, PRELID3A, PRICKLE1, PRKAB1,
PRKCZ, PRKRIP1, PROSER2, PRPH, PRR36, PRR7, PRRX2, PRX, PSAP, PSAT1, PSKH1, PSMG3, PSPH, PTGES2, PTGES3L-AARSD1, PTP4A3, PTPN9, PTX3, PWWP2B, PXDC1, PXK, PYCR1, PYCR2, PYGB, R3HDM2,
RAB11FIP3, RAB11FIP4, RAB11FIP5, RAB24, RAB32, RAB3D, RAB3IL1, RABAC1, RAC3, RAD23A, RAD54L2, RAI1, RANGRF, RAPGEF1, RAPGEF3, RARA, RARG, RASA3, RASSF1, RBCK1, RBM42, RBP1, RBPMS2, RCN1, RCOR2,
REEP2, RELB, RELL2, REPS1, RETSAT, REXO1, REXO4, RFNG, RFX2, RFXANK, RGS16, RGS20, RGS3, RHBDD2, RHBDD3, RILPL1, RING1, RIPOR1, RNF144B, RNF185, RNF187, RNF19B, RNF216, RNF4, RNF40,
RNF44, RP9, RPS19BP1, RPUSD1, RPUSD3, RRAGC, RRP1, RTN2, RTN4RL2, RWDD2B, RXRB, S100A14, S100A5, SART1, SAT1, SAT2, SBF1, SBNO2, SCAP, SCARF2, SCMH1, SDCBP2, SDHAF1, SDSL, SEL1L3,
SEMA4B, SEMA6B, SEPHS2, SERINC2, SERPINA3, SESN2, SETD1A, SEZ6L2, SGF29, SGPL1, SGPP2, SH2B2, SH3BP2, SH3GLB2, SH3PXD2A, SH3RF3, SHARPIN, SHB, SHC2, SHISA3, SHISA4, SHMT2, SIAH2, SIK3, SIRT6,
SIX1, SIX5, SLAIN1, SLC16A5, SLC1A5, SLC22A15, SLC22A23, SLC25A33, SLC25A38, SLC27A1, SLC27A4, SLC29A2, SLC33A2, SLC35E2A, SLC35E2B, SLC39A14, SLC3A2, SLC43A1, SLC45A3, SLC47A1, SLC47A2, SLC48A1, SLC50A1, SLC67A1, SLC6A8,
SLC6A9, SLC7A5, SLC9A8, SLCO4A1, SLFN5, SLPI, SLX9, SMARCB1, SMIM26, SMOX, SMPD2, SNAPC2, SNPH, SNRPN, SNTB1, SNURF, SNX11, SNX33, SOCS7, SOD3, SORCS2, SOX12, SOX13, SPACDR, SPATA20,
SPIRE1, SPRY2, SPRY4, SPSB1, SPSB2, SPSB3, SQSTM1, SRC, SREBF1, SRXN1, SSH1, SSNA1, ST3GAL4, ST6GALNAC4, ST6GALNAC6, STAC, STARD10, STC2, STIM1, STK11, STK24, STK40, STN1, STOML2, STUB1,
STX4, STX5, STYXL1, SUPT5H, SURF1, SURF2, SURF4, SUSD2, SUSD6, SYBU, SYTL1, TACO1, TAFA5, TAP1, TATDN2, TBC1D17, TBC1D20, TBKBP1, TBL1X, TBL1Y, TBX1, TBX15, TCEA2, TCF25, TCF3,
TCIM, TCN2, TCP11L2, TEAD2, TEAD3, TEAD4, TEF, TESK1, TET3, TFAP4, TFE3, TFEB, TFPT, TGIF1, THAP11, THAP4, THBD, THBS3, THEM6, THRA, TICAM1, TIGD5, TIMM13, TIMM17B, TIMM44,
TIMM50, TIMM9, TJP3, TLE2, TLE3, TM6SF2, TM9SF1, TMBIM1, TMEM115, TMEM121, TMEM129, TMEM205, TMEM216, TMEM219, TMEM221, TMEM222, TMEM238, TMEM259, TMEM268, TMEM45B, TMX2, TNFRSF10A, TNFRSF10B, TNFRSF10C, TNFRSF10D,
TNFRSF12A, TNFRSF1A, TNIP2, TNRC18, TOB2, TOM1, TOX2, TP53, TPCN1, TPRA1, TRAF4, TRAP1, TRAPPC6A, TRIB2, TRIB3, TRIM25, TRIM35, TRIM47, TRIM8, TRIOBP, TRIP10, TRIP6, TRMT1, TRMT10B, TRMT61A,
TRNP1, TRPT1, TSC22D3, TSPAN1, TSPAN33, TSPAN4, TSR3, TSSC4, TSSK6, TST, TTC7A, TUFT1, TWNK, TXNIP, TXNL4B, TYMP, TYSND1, U2AF1L4, UAP1L1, UBALD2, UBAP1, UBE2D2, UBE2H, UBE2J2, UBE2M,
UBE2S, UBIAD1, UBQLN4, UBR4, UBXN1, UBXN6, ULBP1, ULBP2, ULBP3, ULK1, UNC5B, UNC93B1, UPP1, UROS, USP19, USP20, USP36, VAMP2, VASP, VAV1, VEGFA, VPS28, VPS37B, VPS37D, VPS72,
WARS1, WASF2, WDR45, WDR74, WHR1, WIZ, WNK1, XBP1, XPOT, YARS1, YBX2, YBX3, YIF1A, YIF1B, YIPF2, YIPF3, YRDC, YY1AP1, ZBED3, ZBTB12, ZBTB4, ZC3H3, ZCCHC3, ZDHHC1, ZDHHC24,
ZER1, ZFAND2A, ZFAND2B, ZFP36L1, ZFP41, ZFP90, ZFPM1, ZFTRAF1, ZHX2, ZIC2, ZMIZ2, ZNF124, ZNF136, ZNF202, ZNF205, ZNF282, ZNF296, ZNF316, ZNF317, ZNF319, ZNF358, ZNF408, ZNF410, ZNF418, ZNF467,
ZNF496, ZNF512B, ZNF524, ZNF579, ZNF592, ZNF593, ZNF598, ZNF609, ZNF623, ZNF629, ZNF670, ZNF689, ZNF691, ZNF707, ZNF710, ZNF740, ZNF76, ZNF768, ZNF777, ZNF787, ZNF853, ZNF865, ZNHIT2, ZNRF1, ZPR1,
ZSCAN18, ZSCAN29, ZSWIM4, ZXDC, ZYX
